Organism: Macaca mulatta
Source: Gene Ontology annotations
Aspect: biological process
Evidence codes: IEA electronic annotation

Genes annotated directly (1):
- FMR1 (Fragile X messenger ribonucleoprotein 1): involved in, IEA

GO term: positive regulation of intracellular transport of viral material
Any process that activates or increases the frequency, rate or extent of intracellular transport of viral material.
Identifier: GO:1901254
Synonyms: activation of movement of virus within host cell; activation of viral egress; positive regulation of movement of virus within host cell; positive regulation of viral egress; up regulation of egress of virus within host cell; up regulation of movement of virus within host cell
Parent terms: is a regulation of intracellular transport of viral material; is a positive regulation of viral life cycle
Regulates: positively regulates intracellular transport of virus
